Parabuthus transvaalicus: curated Gene Ontology annotations
Source: UniProt-GOA
Evidence codes: EXP inferred from experiment

extracellular region (cellular component, GO:0005576)
- P58910 (Kurtoxin): located in, EXP PMID:10196582
- P83112 (Potassium channel toxin alpha-KTx 1.10): located in, EXP PMID:11952787
